Organism: Homo sapiens
Source: Harmonizome dataset GO Cellular Component Annotations 2015
Set type: cellular component

Genes (1262):
CASR CSPG4 PGAP6 RTN4RL1 TRPV6 GABRB3 UPK2 NRXN3 KCNK15 SLC28A3 DRD3 SLC9A1 SLC7A7 ATP1B4 CRHR2 OR8B3 GJA5 GPC5 SLC7A9 MPZ SLC10A2 GPR21 CHRNB4 TM4SF1 ENPP2
PCDHB15 COL25A1 CCR6 OR1E2 MCOLN1 AQP4 MAGT1 LPAR4 ASIC1 MTNR1B KCNA5 SYT11 SLC6A13 HLA-DRB3 F2RL2 CR1 GRM1 KCNK12 GYPA CCR9 GRIN1 IFNAR2 SLC11A1 SLC6A1 HTR6
TRPC7 ECEL1 ABCA12 RASAL1 SLC22A4 NMBR ROBO1 CD160 F2R ADAM23 SLC22A13 CSF3R PRKD1 ADORA1 MS4A1 PTGIR PDGFRB GGT7 SLC43A1 SLC25A13 FCER1A OR13A1 PCDHAC2 RGR CCKBR
PRIMA1 NLGN1 NTNG1 RHCE SLC4A2 CXCR3 CD96 SLCO2A1 MTNR1A ADRA1D CD22 PHB1 P2RX6 TSPAN12 OR5H15 IGF1R ACVR1B DRD1 GPR12 ATP8B1 SLC4A4 ABCA7 TACR1 KCNJ9 KCND2
APOM P2RX1 APP SLC2A2 PALM CD226 P2RY4 OPN1SW SLC4A8 KCNH5 TLR3 HAS2 SLC7A2 CD300C EFNB1 TAAR5 GPR68 SEMA4F TRPM2 ABCC5 BCAP31 AQP7 ENTPD1 HRH4 OR5H2
ZNRF3 OR5AU1 PTH2R OR5M1 PIGR SLC6A8 IL4R EFNA5 SLC38A1 OR8J1 CALCR AVPR1A IL1R1 HTR1F FLRT1 KCNK17 CD8A AVPR2 CTLA4 RAPGEF2 OR52A1 CCRL2 FZD10 ITGB3 FGFR3
CNGB3 FASLG GABRE SLC15A2 STIM1 TSPAN7 KIR2DS3 ST14 OR5J2 DDR2 ASIC4 SLC26A6 SLC20A2 LAMP1 EPHB4 OR6B2 YKT6 VSIG2 NTSR2 SLC19A1 PTGDR2 VAMP1 OR14J1 DEGS1 CNPY2
GLRB OR14A16 OLR1 NINJ2 NRG3 SELPLG GLRA2 SLC38A3 SLC52A3 PCDHA8 EPHA2 SLC33A2 CLCN5 SLC22A6 KCNK10 LRP12 HLA-DPA1 TRPC1 SLC13A4 DLL1 OR8K3 OR8U3 GPR55 IL17RE PCDHA10
MICA PTGER3 TRPM1 SLC20A1 OR5A1 PKHD1 BDKRB1 SLC4A3 TMEM11 SLC2A4 ICAM2 NPSR1 RDH8 MMP14 RAMP3 RAB26 FCER1G SLC22A17 OR14I1 GABRR2 OR10Q1 SLC22A3 SELP MPZL1 HVCN1
ABCB5 CLEC2D GRM2 PCDHB2 PROM1 SLC6A20 CD84 GRIN2B PTPRD NEO1 EPGN SLC26A2 IL17RA PTPRF EPHA4 AQP2 SCARA5 RASA1 GP1BA TNFRSF14 CD1E MC2R CD63 P2RY1 CD200
SLC17A2 IL36R ADORA3 SLC40A1 TNFSF15 PTAFR GPC6 SLC12A7 KCNMB2 PLXND1 FLT3LG IL17RC OR9Q2 AQP10 GUCY2F KIR2DL3 HRH3 TNFSF10 SLC30A3 TSPAN31 GP1BB OR8A1 QRFPR SLC5A1 PODXL2
SLC17A3 ENPP1 GABRQ SLC1A5 ADAM2 CCR1 CNR1 NCMAP HCN1 APLNR PDGFRA JAG2 SCARB1 OR5AS1 SIT1 CNR2 RRH ELAPOR1 SLITRK6 ENPEP PTPRZ1 SLC22A2 SELL SLC6A12 TRPA1
GPR17 EPHB2 SLC16A2 ICAM4 EMB TRAT1 GP9 GPR6 KDR SLC22A7 CXCR5 MDGA1 CLEC1A GAS1 ERBB3 GPIHBP1 PSENEN RXYLT1 CHRNA9 GAL3ST1 NMUR1 CNTNAP1 HS3ST3B1 CYBB ADCY3
BTN2A1 KCNH8 PTPRG KCNK7 OR8K5 MSR1 GABBR2 KCNK16 GRIK2 CD40 COL17A1 CCR5 FZD6 CD8B SLC12A2 GRM8 CD164 ZDHHC2 JAM2 CHRM5 CD81 GHR LNPEP MFSD2A CMKLR1
APCDD1 GABRD GYPB MEP1A CEACAM5 AGTR1 GPR37 GGT1 FAT1 CAV2 OR8D2 TPBG OR8B12 SLC12A6 GPR149 SLC3A1 RASA4 PCDHA11 CALHM2 ADORA2B PLPPR4 ATP2A2 SLC2A8 SSPN CHRM1
GLRA3 TAAR1 MCHR1 ST3GAL5 ABCC3 TMPRSS11E HAS1 KIR3DL1 OR5AP2 AQP3 CD9 XG AMHR2 FOLH1 TSHR LANCL1 IFITM5 SPTA1 ADAM9 LMAN2 GRIK1 GPR25 NPBWR1 ADRA2B NPFFR1
OR8B2 MEP1B GABRG2 TRABD2B GPR176 HS6ST1 SCN4A RHBDL1 KCNA1 TBXA2R NPFFR2 P2RX5 MILR1 OR8K1 CLDN4 HTR4 VIPR1 NRCAM TACR3 STEAP3 TMPRSS11F UGT1A1 DRD4 ABCB4 KCNMB3
OPRL1 CLCNKA EFNA1 ACVR2B HCRTR1 GPC4 ASGR1 CALHM1 CD52 GPR137B LRP1 PRSS42P BCAM MST1R GPRC5C PCDH12 MAL C5AR1 OR5P2 MLANA OR5K2 CALHM4 KCNK1 PTPRU TMPRSS11A
F2RL1 TRHR OR8D4 SLC25A3 HLA-DQA2 OR3A2 KCNK4 CD46 SLC2A9 KCNJ12 OR6P1 RET OR9Q1 PDPN MMP15 TSPAN13 GABRA6 KCNMB4 STOM SLC4A5 SLC12A5 SLC4A11 AXL MC3R PROM2
SLC12A4 TFRC SLC35G2 PTPRC P2RY6 OR1D2 SLC34A2 PCDH8 ASIC3 HRH2 GPC1 CD5 CALY ADAM8 RHCG FGFR1 DRD2 TM4SF5 KIR2DL1 GPR20 KL XPR1 OR5M8 PTPRM GRM7
TGFBR3 NRG1 EPHA6 ICAM3 CD55 MLNR TRPC3 CD163 FFAR1 CEACAM6 FLT4 PI4K2A CLCN1 SDC4 TM7SF2 ATRN NPY2R KIR2DS4 TRPV5 ANPEP EFNA4 RASAL3 HYAL2 THY1 EBP
RHAG ATP6V1A TRHDE OR5W2 OR5C1 NKG7 STEAP1B BFAR TNFRSF18 OR8I2 HNRNPM SLC18A2 SLC39A6 KCNJ16 CSF1R SLC1A4 PLXNB1 OXTR CD69 HCN3 ACKR4 CNGB1 NLGN4X SLC16A4 ABCC1
CNGA2 HCN2 OPRD1 TMPRSS11D SLC23A2 SLC6A2 KCNH7 PLXNA2 GPR75 CRHR1 FGFR2 ULBP3 GRIN2C ADCY9 IL12RB2 REEP2 CLCA2 FXYD1 KLRF2 NPHS2 TNFRSF13B GABRA3 OR8D1 ANKH P2RY14
VIPR2 TPSG1 AQP6 HTR7 SLC12A3 HLA-DRA MC5R S1PR3 VAMP2 LAPTM5 CSF2RA SLC1A6 GPR19 SLC16A3 OR5M3 ADAM29 MME SLC29A2 TAAR2 FXYD3 FOLR2 XCR1 SPTB LRRN4 NPR1
CD36 GLRA1 GRIK3 SLC22A14 TRPV1 SLC1A1 ROM1 GABRB1 OR10V1 SLC39A14 TEK FADS2 DDR1 EDNRA TNFSF4 OR5K4 MMD TRPC5 ADRB3 SLC29A1 PLAUR TAAR8 PTPRO FFAR4 GPNMB
NCR1 PCDHA5 OR9K2 SSTR3 PROCR SCN4B EPHA5 KIR2DL4 CAPRIN1 SLC6A3 OR5M10 GPR22 ROR1 FSHR TMPRSS2 SLC38A5 GPR39 SLC16A12 PCDHA1 PCDHAC1 SLC38A2 SLC10A5 SLC6A18 JTB LPAR2
OPRM1 LHCGR GOLM1 TMBIM6 SLC24A1 EPHA8 RHBG SLC30A5 GPR4 TNFSF8 NUMB CLDN1 OR5AC2 CD151 CALHM3 SLC16A5 OR8H1 CCKAR OR5D16 GPR65 ADGRE5 TNFRSF25 APH1A ADRB2 PRRG1
FXYD7 HTR2B GABRA4 OR5B2 SLC16A8 MAEA SLC6A19 ABCA4 AQP5 AVPR1B SIGMAR1 TNFRSF4 TM9SF2 CLCA1 NOTCH4 GRM6 SMPD2 SLC4A7 NPBWR2 SLC17A1 LGR4 NCKAP1L KCNH1 EPHB1 SLC38A4
GRIA2 NPY1R BMPR1B GGT5 CHRNE CALHM6 ADRA1B B3GNT3 GPR35 STEAP4 TYRO3 OR8B8 EPHA7 S1PR1 KLRC1 MMP24 PRRG2 SLC11A2 LCT ADRM1 MC1R GABRB2 BDKRB2 TRPC4 CD3E
CYSLTR1 OR8H2 ADGRB1 PKD1 TLR2 SLC33A1 CD3G OR5B21 ADGRG2 ACKR2 LGR5 CXCR2 NLGN3 NTRK2 ULBP1 ICAM1 AQP9 GUCY2D PTPRA STBD1 ASIC2 FGFR4 OR9I1 GYPE SGCB
SLC17A5 TRPC6 SLC10A4 P2RX4 CLEC2B KCNJ10 P2RY13 BMPR2 ATP2B4 NEU3 INSRR FCAR SLC16A1 KCNK9 LDLR GRM4 TMPRSS11B MMP16 SCN2A FZD4 HFE ITPR3 GRIK4 MERTK SLC10A6
OR10W1 MRC1 CX3CR1 TPO ADRA2C ADRA2A FLRT2 FLRT3 AGER RAMP2 OR5B3 SLC4A1 PERP HPS1 FFAR3 LTB4R RXFP3 OR8B4 IL15 IL2RG EVI2B RASGRP3 CHRNG EFNB3 F3
OR5A2 LY6E CLEC4A LPAR3 EDNRB ART3 PSEN2 BSG CLEC4M TAAR6 KCNJ11 HCRTR2 TACR2 PCDH7 CALHM5 RAMP1 SLC31A1 CEACAM8 ORAI1 FOLR1 GPC3 SSTR1 STEAP2 TCIRG1 GLRA4
OR8H3 GJA1 KCNK3 GJA4 IFNGR2 RTN4RL2 PTPRK IGSF6 LRRC32 OR5D13 NPR3 OR5H1 FLVCR1 ADCYAP1R1 KCNK2 RYR1 SLC18A3 SLC5A6 STEAP1 ADORA2A SLC25A14 GPR87 SLC16A6 SLC22A1 ADGRE1
ENPP3 PCDH1 C1QTNF1 IFNAR1 ADGRG1 KCNK18 EPHA1 ICAM5 RASAL2 PODXL C9 SLC6A7 PTGFR INSR P2RX7 SSTR2 CXADR EPOR SLC35A1 PLPP1 ADRB1 LYPD3 KCNJ15 CD1D P2RX2
GRM3 CNGA1 MARCO GABRA5 CCR4 SIRPB1 SLC25A11 ATP7B PTPRS CD70 GPR183 RHO TGFA NTRK3 RGMB VAMP5 CD19 SYNGAP1 BST2 IL1RAP F2RL3 CD72 NCR2 STAB1 SLC7A1
NPHS1 SLC26A3 SLC24A4 OR8J3 CD99 PRLHR GRM5 OPN3 OR5AK2 MPP2 NCSTN DCLK1 KCNV1 OR14C36 GPR52 TFR2 DRD5 KCNK5 CNGA3 CCR8 BPI HAS3 GP5 TLR1 SLC8A1
PTGER2 SLC7A10 MPP1 HRH1 PTPRB ABCG1 CLEC5A NLGN4Y CD58 JAG1 MUC1 CD59 IRAG2 MS4A2 M6PR MIEN1 PCDHA3 SLC39A2 SLC52A1 PCDHB3 CD27 CLDN3 CLCNKB SLC10A3 SCNN1G
NLGN2 TLR4 SLCO1B1 IL17RB ABCB11 ART1 TNFRSF9 SLC4A9 BACE1 P2RY2 OR6Q1 CNTN2 CD48 HCAR3 CHRM3 IL17RD CALCRL GYPC ABCC2 SLC6A4 ABCA1 PTPRJ SLC4A10 CCR3 GABRR1
MAS1 ITGAV AQP8 ICOS C3AR1 DSCAM KIR3DL2 CEACAM4 HCN4 CD1A ANK2 HBEGF KCNH3 EDA2R NPY5R PCDH11X TUSC3 DCSTAMP EPHB6 GGTLC2 PLGRKT SDC1 SYNDIG1 TRPV2 PTK7
KCNA6 FCER2 NGFR GPR34 CDH4 SCNN1A S1PR4 CACNB2 KCNH6 CD2 SLC15A1 KCNJ13 LGR6 LTK SLC14A1 IL9R GPR32 FXYD4 AGTR2 ULBP2 SLC6A9 OR5D14 OR5D18 MPP3 IFNGR1
HTR1B TGM2 STX8 GNRHR SLC13A2 FFAR2 ITGA2B EPHA10 GPR161 CCR2 PCDHA6 TNFRSF10C RASA2 FLT1 SIGLEC9 ATP4A SLC34A1 SLC25A5 IL2RB PTGER1 TNFRSF21 CD79B TNF HTR1E ROR2
HTR3A PCDHA2 RYK PCDHA4 PILRB TIE1 NTRK1 OR5AR1 TRABD2A OPRK1 CD82 EREG CD34 TACSTD2 HPN SCTR SYPL1 LOC102725035 PCDHB6 SIGLEC6 ABCA13 SLC16A7 SCNN1B CCR10 LIFR
OR5H14 CXCR6 NTSR1 OR11L1 HTR3B KCNJ2 MIP GPR171 PLXNB2 GJA8 HTR5A EPHA3 THBD OR5I1 TRIM27 OR5M9 OR5K1 EFNA3 IL11RA CACNG4 MELTF PCDHB12 KCNA2 LPAR1 GRID2
BTN1A1 RNF43 MUC4 IGF2R SLC22A11 TNFSF11 CNGA4 RHD GGTLC1 GABRA1 SEMA4D HTR1D SLC6A6 MUSK CHRNB1 TENM4 SLC7A6 ATP2B1 ESYT2 ALK SLMAP OR5B17 CELSR1 HHIP CD40LG
OR8U1 GPA33 F10 CD83 CLCA4 RCE1 SLC52A2 GPR31 SLC6A15 ADAM17 GABBR1 PHEX CD47 CD44 SLC24A2 DAB2IP DCBLD2 CHRM4 SSTR5 SGCE OR5P3 SLC23A1 SLC17A4 NCR3 SLC26A1
GPRC5A KLRF1 SLC38A6 FLT3 GGT6 ACVRL1 SIGLEC7 TYROBP SLC25A4 STAB2 NTNG2 KCNK13 OR5L2 EPHB3 NOTCH2 BTLA CMKLR2 CD1C MPL GPER1 OR5L1 RASA3 P2RY11 SLC2A1 SYT13
GPR50 KLRC2 CD6 SLCO1B3 PSEN1 CA4 OR6B3 NIPSNAP2 PKD2 NF1 SORL1 SSTR4 LYVE1 GP6 MMP17 GRIN2A TM2D1 IGDCC3 MET PCDHB4 CLPTM1 GPR15 CAV1 P2RX3 TREH
TENM1 OR10J1 BSND SLC10A1 CLEC1B TRO IL27RA PCDHA7 SLC7A8 NRXN1 OR5H6 HTR2A EDA AQP1 SLC28A2 CHRM2 SLC31A2 GPR3 GRPR PTH1R SLC28A1 GJD3 HTR1A GCGR FUT1
ACVR1 FXYD5 KTN1 FRS2 ADRA1A KCNA4 PTPRN2 EFNB2 CSF2RB TMPRSS9 OR5AN1 KIR3DS1 ESYT3 OR5M11 P2RY12 OR5K3 TNFRSF1A CEACAM1 KCNC2 SLC6A11 CD28 SLC6A17 SGMS2 PLSCR1 HTR2C
CD33 OR9G4 LTB4R2 ZYX CSPG5 PCDHB11 OR5B12 ABCC11 ACVR2A TLR6 NPC1 ATP1A4

Gene list: intrinsic component of plasma membrane
The component of the plasma membrane consisting of gene products and protein complexes that have some covalently attached part (e.g. peptide sequence or GPI anchor), which spans or is embedded in one or both leaflets of the membrane. (Gene Ontology, GO_0031226)
Link: http://amigo.geneontology.org/amigo/term/GO:0031226
